# positive regulation of amino acid transport

Organism: Bos taurus
Source: Gene Ontology annotations
Aspect: biological process
Evidence codes: IBA biological aspect of ancestor

Any process that activates, maintains or increases the frequency, rate or extent of the directed movement of amino acids into, out of or within a cell, or between cells, by means of some agent such as a transporter or pore.

Genes annotated directly (1):
- CLTRN (collectrin, amino acid transport regulator): involved in, IBA

Further genes annotated to more specific terms (1):
ARL6IP1

Identifier: GO:0051957
Synonyms: positive regulation of amino acid transmembrane transport; up regulation of amino acid transport; up-regulation of amino acid transport; upregulation of amino acid transport
Parent terms: is a positive regulation of amine transport; is a regulation of amino acid transport
Regulates: positively regulates amino acid transport
Child terms with annotated genes: positive regulation of L-glutamate import across plasma membrane (1); positive regulation of proline import across plasma membrane (1)
